S-shaped body morphogenesis
Rattus norvegicus, Gene Ontology annotations

The process in which the S-shaped body is generated and organized. The S-shaped body is the successor of the comma-shaped body that contributes to the morphogenesis of the nephron.

Identifier: GO:0072050
Parent terms: is a anatomical structure morphogenesis; part of nephron morphogenesis
Child terms with annotated genes: metanephric S-shaped body morphogenesis (4)
Aspect: biological process
Evidence codes: IEA electronic annotation; ISO sequence orthology; ISS sequence or structural similarity

Genes annotated directly (6):
- Dspp (dentin sialophosphoprotein): acts upstream of or within, ISO
- Hes1 (hes family bHLH transcription factor 1): involved in, IEA; ISO
- Hes5 (hes family bHLH transcription factor 5): involved in, ISO
- Hey1 (hes-related family bHLH transcription factor with YRPW motif 1): involved in, ISO
- Lhx1 (LIM homeobox 1): involved in, ISS; IEA; ISO
- Pax8 (paired box 8): involved in, IEA; ISO

Further genes annotated to more specific terms (2):
Pdgfrb, Wt1
